# POGK (pogo transposable element derived with KRAB domain)

Organism: Homo sapiens
Source: ChEA3 tissue library, upper GI
Content: genes co-expressed with the factor in samples of this tissue

Co-expressed genes (300):
RP11-196I18.3, CCNB2P1, LCE2B, OR7E154P, CAV3, RSL24D1P8, SALL4P5, RP11-777F6.3, NAP1L1P3, HS6ST2, RP11-641C17.2, RP11-632K20.7, KHNYN, LRRK2, ZNF398, UBQLN4, MAP3K7, SOWAHC, HOMER3, CNPY1, WI2-89927D4.1, ZNF385B, PRKAA1, RIDA, SBDSP1,
SLC2A13, CTC-260E6.9, RPS7P5, FKBP15, RP11-686D22.3, ASPA, ROM1, UNGP1, PVRIG, ANKS1A, RP11-553N16.1, PFKM, NOL8, CTD-2369P2.10, CSTF2, METTL15, NUS1, MDGA1, CRY1, SEC63P1, HERC2P3, DPH2, SERINC3, RBP7, SLC7A6OS,
CT45A7, KRT8P51, CNIH1, UBA3, GINS3, RP13-608F4.5, PDE6A, KARS1, UFM1, CNTN2, MSX2, ZNG1B, ALG10B, ZNF514, SUCLG2, BIN3, RNF31, SETD1B, ANKDD1B, LARP1, MYPOP, SIK1, GOLGA6L5P, SLC33A2, RP11-333E13.4,
GEMIN5, NRIP3, NRBP2, RPL9P2, MFN2, RP11-169K16.8, GFPT1, IQGAP1, XRCC3, SOST, RP11-757C15.4, LIX1L, PRKCI, ARFGEF2, RADIL, UBE3A, ATP11C, CPNE3, SRP72P2, BRPF3, ZC3H7B, CSDE1, DIP2B, NBL1, ZNF613,
ICMT, ACOX3, FAN1, RPL17P33, CHST3, CORO1C, TASOR2, RPUSD2, PPRC1, OSGIN2, AEBP2, MVB12A, SMARCD2, AC007969.5, PRPF8, HGSNAT, SNX7, SS18L1, NUP153, PDS5A, BZW2, SLC8A1, SMYD2, COPB2, NSUN2,
NIPA2, AMD1P3, MLKL, CILP2, KIF7, TAF5L, SPARCL1, IL17B, DLST, PRKDC, KCTD10, AARS1, INTS14, DHX15, ALKBH6, IFI44, SNRNP200, CANX, RP3-417G15.1, RP11-465B22.3, WHAMMP2, RP11-261C10.7, NSD1, FTH1P3, SPTAN1,
NCOR1, KLHL23, TPD52L2, TRRAP, SRGAP2D, AP4E1, XPO7, IRX2-DT, PHF8, DHRS13, PREPL, ENKD1, ANKRD52, TEX2, ALDH1B1, ZBTB48, C9orf72, HUWE1, AIFM2, ENPP7P10, GANAB, CT62, LSM12, PLEKHO2, SLC5A6,
TRIM33, UCP3, TRPC4AP, CWC27, C5, COPA, APH1A, RP11-161H23.8, SETDB1, AP2B1, TTC27, ATP8B1, TYW1B, MICALL1, SEC16A, ACACA, IARS1, GAS1, SNX19, PDE6B, CNGA3, TACR1, SART3, EEF2, UBR5,
ZNF548, ADIPOR2, RANBP2, AL109923.1, B4GALT4, AL513412.1, ZNF618, NPTN, IQSEC2, RIF1, ATXN7L3, RP11-758I14.3, ATP9A, GTF3C4, AP1S1, ATP2A2, ARL2-SNX15, PSEN1, BCL2L14, RP11-558O12.1, CNOT1, RP11-613F7.1, TRIM60P16, LRPPRC, SLC38A1,
GAPDHP62, RPSA, TTC7A, FAT1, ERCC6L2, SPAG9, EIF4G2, GPT2, FAM20B, ATAD2B, MARS2, PRCD, SGPP1, CTNNB1, RP11-1277A3.2, NUP98, IGSF3, PGAM1P5, CMTR1, EFNB3, IGFL2, BLTP2, THUMPD3, CALHM1, PCDHGB2,
WDR35, PIKFYVE, SCN4B, ZNF449, PIP5K1A, RNPEP, ZNF768, LLGL1, PSMG1, DDX31, SEPTIN7P2, PMS2P3, DNAJB9, DCAF1, TRIM8, STAM2, COL24A1, ABCE1, GLUD1, SLC25A13, AC004381.6, GALNT7, TYW2, ERAP1, POLR3E,
UBR3, CLPB, GORASP2, MBNL2, HAL, DHTKD1, OR13I1P, NFE2L3, RP11-598P20.3, ADCY7, NIN, LZTR1, AMBRA1, SEC24A, YTHDF1, MESP2, ESYT1, GPR153, HCFC1, PRX, PPARGC1A, CYP4F62P, DIS3L, RP11-55K22.2, STAT5B
